# Chromosome 12, 12p trisomy

Organism: Homo sapiens
Source: DisGeNET, all sources
Class: Disease or Syndrome

Score below 0.1, mostly text-mined (11):
BIRC3, MS4A1, CD38, CD79B, ENO2, HTC2, ITGA4, NOTCH1, ZAP70, SF3B1, SAMD9L

UMLS: C0795845
